# lateral ventricle development (GO:0021670)

Organism: Homo sapiens
Source: miEAA, GO Annotations indirect mature

microRNAs (252):
hsa-miR-16-5p, hsa-miR-221-3p, hsa-miR-938, hsa-miR-129-1-3p, hsa-miR-6875-3p, hsa-miR-548n, hsa-miR-6074, hsa-miR-607, hsa-miR-195-5p, hsa-miR-1236-3p, hsa-miR-384, hsa-miR-3911, hsa-miR-105-5p, hsa-miR-939-3p, hsa-miR-7152-5p, hsa-miR-3138, hsa-miR-3605-3p, hsa-miR-497-5p, hsa-miR-504-5p, hsa-miR-3685, hsa-miR-4714-5p, hsa-miR-4778-3p, hsa-miR-107, hsa-miR-7154-3p, hsa-miR-4684-5p,
hsa-miR-147a, hsa-miR-6809-3p, hsa-miR-122-5p, hsa-miR-1-3p, hsa-miR-616-5p, hsa-miR-1304-3p, hsa-miR-449a, hsa-miR-766-5p, hsa-miR-500b-3p, hsa-miR-5682, hsa-miR-5579-3p, hsa-miR-15b-5p, hsa-miR-624-5p, hsa-miR-4482-5p, hsa-miR-1972, hsa-miR-301b-5p, hsa-miR-5091, hsa-miR-942-5p, hsa-miR-378a-3p, hsa-miR-375-3p, hsa-miR-449c-5p, hsa-miR-20b-5p, hsa-miR-1179, hsa-miR-372-5p, hsa-miR-509-5p,
hsa-miR-302f, hsa-miR-541-5p, hsa-miR-342-3p, hsa-miR-615-3p, hsa-miR-185-5p, hsa-miR-498-5p, hsa-miR-6734-3p, hsa-miR-761, hsa-miR-3942-5p, hsa-miR-324-3p, hsa-miR-195-3p, hsa-miR-548av-5p, hsa-miR-218-5p, hsa-miR-4322, hsa-miR-3941, hsa-miR-4418, hsa-miR-6852-5p, hsa-miR-4753-3p, hsa-miR-6715b-5p, hsa-miR-21-5p, hsa-miR-6774-3p, hsa-miR-548av-3p, hsa-miR-6787-3p, hsa-miR-7847-3p, hsa-miR-603,
hsa-miR-2467-3p, hsa-miR-4693-3p, hsa-miR-3688-5p, hsa-miR-6890-3p, hsa-miR-6838-5p, hsa-miR-205-5p, hsa-miR-129-5p, hsa-miR-548v, hsa-miR-4761-5p, hsa-miR-1266-3p, hsa-miR-8054, hsa-miR-1343-3p, hsa-miR-5195-3p, hsa-let-7c-5p, hsa-miR-8485, hsa-miR-491-5p, hsa-miR-200a-3p, hsa-miR-4772-3p, hsa-miR-5587-5p, hsa-miR-6756-3p, hsa-miR-885-3p, hsa-miR-1303, hsa-miR-302b-5p, hsa-miR-183-3p, hsa-miR-4426,
hsa-miR-3663-3p, hsa-miR-30a-3p, hsa-miR-4291, hsa-miR-3922-5p, hsa-miR-1184, hsa-miR-644a, hsa-miR-371b-5p, hsa-miR-4269, hsa-miR-302c-5p, hsa-miR-6742-3p, hsa-miR-140-3p, hsa-miR-670-3p, hsa-miR-621, hsa-miR-34c-5p, hsa-miR-301a-5p, hsa-miR-34b-3p, hsa-miR-4258, hsa-miR-4296, hsa-miR-449b-5p, hsa-miR-6757-3p, hsa-miR-3159, hsa-miR-4647, hsa-miR-888-5p, hsa-miR-4703-5p, hsa-miR-124-3p,
hsa-miR-3163, hsa-miR-137-3p, hsa-miR-6783-3p, hsa-miR-3127-3p, hsa-miR-302d-5p, hsa-miR-7855-5p, hsa-miR-4680-3p, hsa-miR-4738-3p, hsa-miR-512-5p, hsa-miR-187-5p, hsa-miR-506-3p, hsa-miR-4753-5p, hsa-miR-513c-3p, hsa-miR-4534, hsa-miR-548k, hsa-miR-548c-3p, hsa-miR-22-3p, hsa-miR-103a-3p, hsa-miR-501-3p, hsa-miR-34b-5p, hsa-miR-4643, hsa-miR-3619-5p, hsa-miR-6782-3p, hsa-miR-6836-5p, hsa-miR-155-3p,
hsa-miR-4673, hsa-miR-29c-3p, hsa-miR-29b-3p, hsa-miR-6801-5p, hsa-miR-652-3p, hsa-miR-371a-5p, hsa-miR-4717-5p, hsa-miR-5739, hsa-miR-214-3p, hsa-miR-6894-5p, hsa-miR-6821-3p, hsa-miR-6736-3p, hsa-miR-5088-3p, hsa-miR-509-3-5p, hsa-miR-6722-5p, hsa-miR-203a-3p, hsa-miR-452-5p, hsa-miR-6716-3p, hsa-miR-329-3p, hsa-miR-892b, hsa-miR-491-3p, hsa-miR-7849-3p, hsa-miR-3130-5p, hsa-miR-513a-3p, hsa-miR-211-5p,
hsa-miR-26a-5p, hsa-miR-3928-3p, hsa-miR-7853-5p, hsa-miR-4436b-3p, hsa-let-7b-5p, hsa-miR-6721-5p, hsa-miR-494-3p, hsa-miR-4657, hsa-miR-214-5p, hsa-miR-4662b, hsa-miR-216a-5p, hsa-miR-448, hsa-miR-4632-5p, hsa-miR-216b-5p, hsa-miR-4310, hsa-miR-29a-3p, hsa-miR-129-2-3p, hsa-miR-922, hsa-miR-6868-5p, hsa-miR-7157-5p, hsa-miR-146a-5p, hsa-miR-340-5p, hsa-miR-3606-3p, hsa-miR-31-5p, hsa-miR-193b-3p,
hsa-miR-3671, hsa-miR-7843-5p, hsa-miR-362-3p, hsa-miR-891a-3p, hsa-miR-6826-3p, hsa-miR-34a-5p, hsa-miR-4755-3p, hsa-miR-765, hsa-miR-191-5p, hsa-miR-5197-5p, hsa-miR-1277-5p, hsa-miR-145-5p, hsa-miR-3915, hsa-miR-373-5p, hsa-miR-222-3p, hsa-miR-6761-5p, hsa-miR-4750-3p, hsa-miR-2054, hsa-miR-502-3p, hsa-miR-6132, hsa-miR-34a-3p, hsa-miR-4491, hsa-miR-4645-5p, hsa-miR-15a-5p, hsa-miR-6871-3p,
hsa-miR-4496, hsa-miR-767-5p, hsa-miR-8082, hsa-miR-561-5p, hsa-miR-3616-3p, hsa-miR-1-5p, hsa-miR-320a-3p, hsa-let-7a-5p, hsa-miR-2682-5p, hsa-miR-6790-3p, hsa-miR-219a-2-3p, hsa-miR-646, hsa-miR-1298-5p, hsa-miR-335-5p, hsa-miR-3613-5p, hsa-miR-4256, hsa-miR-551b-5p, hsa-miR-4724-5p, hsa-miR-424-5p, hsa-miR-4265, hsa-miR-6879-5p, hsa-miR-8064, hsa-miR-26b-5p, hsa-miR-6735-5p, hsa-miR-4326,
hsa-miR-6515-3p, hsa-miR-203a-5p
